wound healing (GO:0042060)
Drosophila melanogaster, FlyEnrichr library GO Biological Process 2018

Set type: genes annotated to a Gene Ontology biological process

Genes (60):
Idgf6 Cht12 Stam shg sn chic Cdc42 Mmp2 kst cold Atg2 Hml Csgalnact sqh kay scb Eb1 Gs1l CG30010 Rho1 CG3294 Ser12 Eaf holn1 CG31805
pcm bsk shot CG11089 aralar1 PPO1 CG15170 udt Pc Idgf3 zip LeuRS CG6005 Utx EMC3 Cht5 Cht2 grp Idgf1 puc Mtpalpha glo Jra Mmp1 Cht7
Arpc4 CG7627 Coq3 Cad96Ca Idgf4 lz Cht9 hep Idgf5 ed
